Organism: Homo sapiens
Source: GeneSigDB
Tissue: Lung not cancer
Study organism: Human
Platform: affy_U133Plus2
Source paper: PMID 18849563, SuppTable5a1

Genes (75):
- ABHD6 (abhydrolase domain containing 6, acylglycerol lipase)
- AC003029.1
- ADAMDEC1 (ADAM like decysin 1)
- ADCYAP1 (adenylate cyclase activating polypeptide 1)
- AMIGO2 (adhesion molecule with Ig like domain 2)
- ANKRD6 (ankyrin repeat domain 6)
- APBB2 (amyloid beta precursor protein binding family B member 2)
- APOBEC1 (apolipoprotein B mRNA editing enzyme catalytic subunit 1)
- ARHGEF12 (Rho guanine nucleotide exchange factor 12)
- ATXN3 (ataxin 3)
- AUNIP (aurora kinase A and ninein interacting protein)
- BUB1 (BUB1 mitotic checkpoint serine/threonine kinase)
- CHRNB3 (cholinergic receptor nicotinic beta 3 subunit)
- COL10A1 (collagen type X alpha 1 chain)
- CR1 (complement C3b/C4b receptor 1 (Knops blood group))
- DLC1 (DLC1 Rho GTPase activating protein)
- EI24 (EI24 autophagy associated transmembrane protein)
- ELP1 (elongator acetyltransferase complex subunit 1)
- GOLGA8B (golgin A8 family member B)
- GPR52 (G protein-coupled receptor 52)
- GTF2H2C (GTF2H2 family member C)
- H2AJ (H2A.J histone)
- HHEX (hematopoietically expressed homeobox)
- HMGN3 (high mobility group nucleosomal binding domain 3)
- HPGD (15-hydroxyprostaglandin dehydrogenase)
- IFT20 (intraflagellar transport 20)
- IGHG1 (immunoglobulin heavy constant gamma 1 (G1m marker))
- IL24 (interleukin 24)
- KANK3 (KN motif and ankyrin repeat domains 3)
- KIT (KIT proto-oncogene, receptor tyrosine kinase)
- KLHDC10 (kelch domain containing 10)
- KLHL22 (kelch like family member 22)
- KPNA1 (karyopherin subunit alpha 1)
- LARP7 (La ribonucleoprotein 7, transcriptional regulator)
- LGALS8 (galectin 8)
- LMAN1L (lectin, mannose binding 1 like)
- LRP5 (LDL receptor related protein 5)
- LTBP4 (latent transforming growth factor beta binding protein 4)
- LUC7L3 (LUC7 like 3 pre-mRNA splicing factor)
- MCUR1 (mitochondrial calcium uniporter regulator 1)
- MECP2 (methyl-CpG binding protein 2)
- MIR568 (microRNA 568)
- MS4A1 (membrane spanning 4-domains A1)
- MTARC2 (mitochondrial amidoxime reducing component 2)
- MYT1 (myelin transcription factor 1)
- NAA35 (N-alpha-acetyltransferase 35, NatC auxiliary subunit)
- NSMCE4A (NSE4A component of SMC5/6 complex)
- PGA5 (pepsinogen A5)
- PNISR (PNN interacting serine and arginine rich protein)
- PPP1R3C (protein phosphatase 1 regulatory subunit 3C)
- PPP3CC (protein phosphatase 3 catalytic subunit gamma)
- PTCH1 (patched 1)
- PYHIN1 (pyrin and HIN domain family member 1)
- PYROXD1 (pyridine nucleotide-disulphide oxidoreductase domain 1)
- QKI (QKI, KH domain containing RNA binding)
- RBBP6 (RB binding protein 6, ubiquitin ligase)
- RCBTB1 (RCC1 and BTB domain containing protein 1)
- RDH14 (retinol dehydrogenase 14)
- RHOT1 (ras homolog family member T1)
- RP11-785H5.1
- RUNX1T1 (RUNX1 partner transcriptional co-repressor 1)
- SEPHS1 (selenophosphate synthetase 1)
- SH3GL3 (SH3 domain containing GRB2 like 3, endophilin A3)
- SLC12A3 (solute carrier family 12 member 3)
- SLC2A3 (solute carrier family 2 member 3)
- SOX4 (SRY-box transcription factor 4)
- SPAM1 (sperm adhesion molecule 1)
- TNFSF18 (TNF superfamily member 18)
- UBTF (upstream binding transcription factor)
- WBP4 (WW domain binding protein 4)
- ZNF177 (zinc finger protein 177)
- ZNF204P (zinc finger protein 204, pseudogene)
- ZNF248 (zinc finger protein 248)
- ZNF302 (zinc finger protein 302)
- ZNF44 (zinc finger protein 44)

Signature: Lung_not_cancer_Bhattacharya09_84genes_COPDvsControl
SuppTable 5a. Differential expression analysis between COPD cases and control subjects
